# anuria

Organism: Mus musculus
Source: Rat Genome Database disease ontology annotations
Evidence codes: IMP mutant phenotype; ISO sequence orthology

Absence of urine formation. It is usually associated with complete bilateral ureteral (URETER) obstruction, complete lower urinary tract obstruction, or unilateral ureteral obstruction when a solitary kidney is present.

Genes annotated directly (4):
- Agt (angiotensinogen): ISO from CTD PMID:8527259
- Prkab1 (protein kinase, AMP-activated, beta 1 non-catalytic subunit): treatment, IMP PMID:27782167
- Alb (albumin): ISO from CTD PMID:6734075
- Plau (plasminogen activator, urokinase): ISO from CTD PMID:8225663

Further genes annotated to more specific terms (2):
- Il1rn (interleukin 1 receptor antagonist)
- Bnc2 (basonuclin zinc finger protein 2)

Identifier: DOID:2983
Synonyms: anurias; suppression of urinary secretion
Parent terms: is a kidney disease; is a Urination Disorders
Child terms with annotated genes: Congenital Lower Urinary Tract Obstruction (1); Oligoanuria (1)
